dendritic branch point
Drosophila melanogaster, FlyBase phenotype annotations (phenotypic class, or the anatomical structure affected)

Genes whose perturbation gives this phenotype (2):
- GM130 (Golgi matrix protein 130 kD): GM130<Δ23> PMID:24835455
- Pka-C1 (Protein kinase, cAMP-dependent, catalytic subunit 1): Pka-C1<H2> (somatic clone) PMID:25017992; Pka-C1<αTub84B.cCa> PMID:25017992
